# Aortic valve calcification

Organism: Homo sapiens
Source: DisGeNET, all sources
Class: Disease or Syndrome

Score 0.3 or more (7):
NOTCH1, TP53, NKX2-5, SMAD6, GATA5, AKT1, SLC20A1

Score 0.1 to 0.3 (9):
- ENPP1 (ectonucleotide pyrophosphatase/phosphodiesterase 1)
- CD40LG (CD40 ligand)
- PTH (parathyroid hormone)
- LPA (lipoprotein(a))
- GBA1 (glucosylceramidase beta 1)
- HGD (homogentisate 1,2-dioxygenase)
- LMNA (lamin A/C)
- IFIH1 (interferon induced with helicase C domain 1)
- LINC01708 (long independently transcribed non-coding RNA 1708)

Score below 0.1, mostly text-mined (63):
- RUNX2 (RUNX family transcription factor 2)
- NT5E (5'-nucleotidase ecto)
- TNFRSF11B (TNF receptor superfamily member 11b)
- TNF (tumor necrosis factor)
- SERPINA3 (serpin family A member 3)
- AGER (advanced glycosylation end-product specific receptor)
- AHSG (alpha 2-HS glycoprotein)
- ANXA6 (annexin A6)
- APOB (apolipoprotein B)
- APOE (apolipoprotein E)
- STS (steroid sulfatase)
- BSG (basigin (Ok blood group))
- ENTPD1 (ectonucleoside triphosphate diphosphohydrolase 1)
- CD44 (CD44 molecule (IN blood group))
- CNN2 (calponin 2)
- CNP (2',3'-cyclic nucleotide 3' phosphodiesterase)
- CRP (C-reactive protein)
- ACE (angiotensin I converting enzyme)
- DDIT3 (DNA damage inducible transcript 3)
- DPP4 (dipeptidyl peptidase 4)
- F10 (coagulation factor X)
- HIF1A (hypoxia inducible factor 1 subunit alpha)
- HMGB1 (high mobility group box 1)
- HSPD1 (heat shock protein family D (Hsp60) member 1)
- ICAM1 (intercellular adhesion molecule 1)
- IFNA1 (interferon alpha 1)
- IFNA13 (interferon alpha 13)
- RBPJ (recombination signal binding protein for immunoglobulin kappa J region)
- IL6 (interleukin 6)
- LDLR (low density lipoprotein receptor)
- LRP5 (LDL receptor related protein 5)
- MEIS2 (Meis homeobox 2)
- MGP (matrix Gla protein)
- MMP9 (matrix metallopeptidase 9)
- MT-CO2 (mitochondrially encoded cytochrome c oxidase II)
- NOS3 (nitric oxide synthase 3)
- NPR1 (natriuretic peptide receptor 1)
- PON1 (paraoxonase 1)
- MOK (MOK protein kinase)
- CCL2 (C-C motif chemokine ligand 2)
- SELE (selectin E)
- SOX9 (SRY-box transcription factor 9)
- SPP1 (secreted phosphoprotein 1)
- STAT1 (signal transducer and activator of transcription 1)
- STAT3 (signal transducer and activator of transcription 3)
- TTR (transthyretin)
- VEGFA (vascular endothelial growth factor A)
- VWF (von Willebrand factor)
- WNT11 (Wnt family member 11)
- FGF23 (fibroblast growth factor 23)
- TNFSF11 (TNF superfamily member 11)
- APLN (apelin)
- HDAC6 (histone deacetylase 6)
- TUG1 (taurine up-regulated 1)
- METTL3 (methyltransferase 3, N6-adenosine-methyltransferase complex catalytic subunit)
- UCMA (upper zone of growth plate and cartilage matrix associated)
- MALAT1 (metastasis associated lung adenocarcinoma transcript 1)
- MIR204 (microRNA 204)
- MIR214 (microRNA 214)
- MIR34A (microRNA 34a)
- CCR2 (C-C motif chemokine receptor 2)
- HOTAIR (HOX transcript antisense RNA)
- MIR449C (microRNA 449c)

UMLS: C0428791
